# H3K4me3 H7 hg19

Organism: Homo sapiens
Source: Enrichr library ENCODE Histone Modifications 2015
Set type: genes marked by a histone modification in a cell type, from ChIP-seq
Resource: http://genome.ucsc.edu/ENCODE/downloads.html

Genes (1452):
MYBL2, MBD6, FTSJ3, OXGR1, TRAPPC4, TOMM70, ZNF391, MIR4497, CCDC38, KCNT2, ZBED3, ARRB2, PRKAR1B, KPNA3, ZNF503-AS2, INPP4A, PSMB2, SLC6A7, FSTL4, PCSK2, ACKR3, RANBP1, HPSE, PCDH17, ARHGAP11A,
TMEM53, RHCG, LNPEP, CASP9, RIPOR2, LOC84931, LOC389023, DTX3, HOXB4, ZNF605, LOC388630, MIR1204, BEAN1, LOC100287765, PPP1R12A, UQCRFS1, SP3, CXXC1, FER1L5, LOC100129620, RMND5A, PLD5, ISL1, DTX4, TFAP2E,
CT62, CMPK2, MRPL48, FBXO45, AUTS2, TBCK, RNU6ATAC, ADPRH, PKIA, RASSF6, KCNJ12, LTBP3, OPRM1, TSGA10, ZNF641, MIR484, H2AC20, GLUD2, DORIP1, DNAJC6, MEAF6, SNAP47, FBXW11, SP110, RYBP,
RPP38-DT, FAM91A1, KCNN1, COPS8, FUNDC2, MRPL4, SOX12, MIR4683, PALD1, LUC7L2, NUP62, ZNF337, HTT-AS, ALKBH7, SNORD44, MIR638, SLC2A11, HMGN4, NUP153, LOC100131193, CERS2, FDX1, TYRO3, AGPAT1, NYNRIN,
LAPTM4B, GGH, ST3GAL6, NPHS2, FMNL2, NPY1R, EML1, ZXDB, CNPY3, SMARCA2, RO60, TMUB2, MOV10, P2RY1, FGF20, DNAJC28, CCN3, ADGRG6, KCNMA1, ADAMTSL4, MIR4521, ENOSF1, TYW5, ACIN1, NFKB1,
IRF1, SP8, CFAP299, METTL24, RAI2, TTC1, PELI3, RNF220, WHAMM, PPP1R9A, KAT6A, TMEM64, MLLT6, KAT6B, ARHGAP20, C1orf53, PLTP, RBM24, DLX6, PIGB, RAP2A, MYB, MIR4787, VLDLR, TRIM24,
COL1A2, RFC4, UBE2B, ZDBF2, INAVA, RCAN1, ADIPOR1, PALS2, ZCCHC14, PPFIBP2, SETD2, LYRM2, SLIRP-OT1, LIN28B, ADAMTS15, PODXL2, TRIM28, DRC8, VSIG2, NONO, AARD, CEP41, SUDS3, CRYGN, ZNF165,
POLG, TBX18, APBB1, ARHGAP10, TBX1, ALKBH5, DOCK3, RPL23AP82, PGGHG, LOC340544, MIR193A, ZBTB44, LOC100132215, NCS1, ADORA2B, DALRD3, CREB3L1, CNN2, ZNF45, CENPS-CORT, ELAVL2, TLE2, LOC100132111, BID, CPQ,
KBTBD3, YJU2, FAM169A, PITPNC1, DDX12P, ZFYVE28, LYRM4, EREG, APOBEC3C, COQ2, MAGEL2, UBQLN1, FXYD6-FXYD2, GRIN3A, MOCS2, MTMR4, ZNF813, TYW1, MEIG1, KCNT1, GSE1, RABEP2, TTC9, NRP2, ANKRD18B,
TP53I11, LPP, GRIN2A, ZNF414, ELOVL5, LOC91149, S100A10, SNORA13, ALS2, SPATA2, FAM13C, DCAF15, SLC41A1, LMNB1, IQSEC3, TRMU, ANO6, VDAC1, SNORD75, PSMD13, NOP53, GNG5, CNIH3, TNC, TAF3,
NOS1AP, MLF2, LOC389033, CAPN1, C1orf87, CORO1B, ZNF22-AS1, MCFD2, NAP1L1, BEND4, MRPL53, TMEM248, BMS1, ASXL1, ZNF587, RPL15, YEATS2, CXCL5, RPGR, RIGI, LINC00954, MIR367, TBC1D1, PPM1H, LOC100630923,
ARHGAP42, ST13, CORO7-PAM16, DHFR2, ANKS1B, MIR4733, SS18L1, IVD, SNORD25, DIRC3, SOX5, LOC100507218, REM2, GULP1, MIR3665, CR1, MDK, LOC100133612, LOC100131289, INSR, MACROD1, MIR3661, MDC1, ZNF335, SRGAP1,
STUB1, JRK, LPIN3, GTF2H2C, PDZRN4, COL6A4P1, RUSC1-AS1, PTGER4, SV2C, SETD1B, CLN3, LOC643037, PEX14, HHIPL1, FAABTP, MAST2, ZNF134, ST8SIA3, CNTNAP2, TRPA1, LOC100134713, ENO4, FLJ36777, FAM53C, MADD,
IPO13, PDE9A, PAGR1, SNX25, MCM7, LINC00526, RNF138P1, TAF4, HTR7, SNORD43, YEATS4, UBR2, HTRA3, TXNDC17, MIR4645, SETD9, CD24, EIF2B5, CDK2AP1, EYA4, PTGFRN, CDK11B, TBXT, CARD8-AS1, SERPINB1,
KAT2B, UBR5, RPS19, CEP97, STPG2, LOC100505854, C1RL-AS1, CNTFR, LGALSL, LRIG3, STIP1, JTB, UGT8, DTX3L, MRPS12, NPBWR1, CXCL2, PPARGC1A, PARD6B, PAPSS2, CEP63, MYL12B, FGFR4, SNORD27, PLEKHA3,
ABCC13, CEMIP, DBIL5P, SLF2, LOC645513, AVEN, VAMP4, NIPAL4, JOSD2, TMEFF1, AKIRIN2-AS1, SLC35E4, STRN, JADE2, EPC2, LOC344595, AEBP1, WDR70, PRSS22, UBE3B, MIR3687, FANK1, MIR17HG, TOE1, DUSP2,
CCDC85A, SPACA5, KIRREL2, TSPYL2, TBX6, ZNF252P-AS1, RNF146, CCNT1, PAX7, SLC6A1, ATXN7L2, MARCHF4, GTF3C6, CA5B, BEX3, TMEM181, EXTL1, HIC1, TGOLN2, ADAMTS2, OXA1L, RPS10, HEATR6, NECTIN3, ADAMTS14,
PCDHGB7, NXPH2, PTGR3, KLHL35, RHOC, FSIP1, STAT6, RAB12, AQP5, NPFFR2, TNIK, RPL27A, MYBPC2, TACR3, PBRM1, PAQR5, DLX2, NKX6-1, LOC100288069, LRRN2, MYCBP2, LIN9, CFAP298, RABL2B, MIR574,
ENDOV, ADAMTS19, RAB40C, HELB, LOC100506409, AXL, COL7A1, CA13, SMIM7, ARHGAP40, UBE2E1, CNNM2, POC1B, RNF19B, ZDHHC5, HEG1, GNG8, SLC2A1, BOK, MIR219A2, PCSK6, RAX, KBTBD11, ZNF140, FLJ35024,
FOXD3, TTPAL, TMEM123, MXI1, TMEM131, LOC100302401, ADAT3, LOC286190, ZSWIM2, MICAL1, ATRAID, HMG20A, SYCP2L, STAC2, MLST8, MIR4520-1, YTHDF2, LYSMD2, CTBP1-DT, SMYD2, LRRC4, DACH1, PRRX2, FUT2BP, ORAI1,
BMP8B, PTPN21, CIDECP1, UBLCP1, PCDHA13, RBM4B, DNAJB4, ZMYM6, LRRC4B, MINAR1, ADNP2, TIMM13, SNRPA, PDK2, P4HTM, OTX1, WBP4, SCAMP4, NTN3, DDX1, LOC645206, FAM161B, SHFL, KHDRBS1, CCSER1,
MBNL3, LIN7A, C17orf107, C22orf39, MX1, NKAIN1, DCAF6, NPAS1, REXO1, SMG6, BCL3, NDFIP2, LINC02249, ATOH1, DLG4, KRIT1, INPPL1, SLC25A33, EMC4, NECAB1, GUCY1A2, TRAF5, ECT2L, GFRA3, MIR212,
PGBD2, INPP5E, SLC71A2, GEN1, RNASE4, ANKRD44, LOC100289561, SLC22A4, LOC728392, KRT222, CYP46A1, PIGS, TRIL, BTAF1, MAPKAPK5, FYTTD1, LOC285074, MAP2K7, PCDHGB4, GPRIN3, DDHD2, NXPH1, GRB14, CNTNAP3B, TTLL11,
IRX5, DOCK8, WASH2P, COQ6, SHISA4, CCNJ, LOC100128640, RASAL1, WBP1, IRAK3, GLB1L3, H2BC18, GAS2L3, NOCT, SLC25A14, LRRC3B, ACBD3, CPT2, ASPNAT, IGFBP3, ARHGAP11B, CRABP2, TAF9, MIR3676, SNORD29,
SFSWAP, KCNF1, CLPSL2, GALR1, LOC84989, SLC35F5, SH3BGRL3, GALNT6, NIPSNAP3B, LOC387723, ELMO1, CROCC, MIR3936HG, PICALM, MAT2A, CDK13, STAG3, RFX8, SCYL2, ZNF771, UBXN8, ENO1, PRDM10, EWSR1, TTC32,
MTARC2, IFT25, KIAA0753, EML5, CCNI2, NHSL1, ING5, SLC9A3-OT1, ZNF628, PTP4A1, BCL2L1, NUCB1, ARHGAP17, MDGA1, DAB2, KDM4A, PRNP, ZFP1, CLMP, CTNS, SUPT6H, RNF139, ZSWIM4, GBE1, HOXB1,
C8orf34, SCTR, FAM78A, PAH, SERTAD4, RUNDC3B, FASTKD2, DLAT, KLF16, CKMT2, TBXA2R, SLC35E2B, SSH2, HS3ST2, LINC02872, OTULIN, CYTL1, TMEM151B, ARMC3, EEF1DP3, PPP2R5A, PAIP1, ZNF740, TMTC2, MME,
MIR371B, C8orf48, HTR6, GABRG2, CAMK2D, SNRPD3, YPEL2, LMAN2, BMP2, PGAM1, LENG9, SDC1, ABCE1, POGK, STK25, HAPSTR1, SSR4, ARID1A, PRDM1, PARP14, ICAM1, RBMS3, WSCD1, CCDC138, MIS18BP1,
DNAAF11, ICOSLG, ZNF544, GPR78, EPB41L3, ZNF784, BMP8A, HIP1R, LRRTM1, ZBTB16, H1-10, MIR373, FRAS1, LOC728723, ELAPOR1, NFE2L3, FZD2, NFIA, FBXL14, GPR37, ST7-AS1, EPHA5, NACAD, CLDN23, GLIPR1L1,
MEX3A, COL4A5, UNK, PEX11B, OLIG2, ARIH2OS, MACROH2A2, OAZ3, PYGO2, LENG1, ZBTB37, MLPH, LSM11, EIF4E1B, CCDC121, SPCS1, HOMER1, ACSS1, KHNYN, PLA2G4C, RPP25, ZBTB20, KCNAB2, DUT, LOC440434,
KCNQ3, CDK2AP2, ZFYVE9, MIOS, WHAMMP3, LRBA, SLC35F4, FZD7, ZNF815P, TGFB2, DGCR8, CAP2, CCDC50, LONRF3, MIR4469, LIG3, PLOD3, LOC100507589, SLC15A1, LOC100505666, ZNF362, MESP2, PTPN12, APP, NACA,
LOC100131366, TENT4B, C2orf72, EDN1, LOC100506451, ECHDC1, ADGRA3, BCL10, AP5B1, CASKIN1, PHKB, URB1-DT, HMCN1, SLC1A3, KLHL17, IMP4, FAM185A, GFRA2, REL-DT, UBAC2, FGFR1, APLN, BDKRB2, TNRC18, JAZF1-AS1,
METTL18, APOLD1, NANOG, CEPT1, NPRL2, FIBCD1, MAD2L1BP, ARMCX5, TMEM63A, TIFA, PCDH18, STAC, YAP1, CARD10, SPATA32, URGCP-MRPS24, ATP8B3, PLXNC1, ANKIB1, EOGT, AGBL5, TSNAXIP1, ATG4D, CREBRF, GMNC,
SH2B1, LOC339529, RBFOX1, GATD1, GOLIM4, MYNN, MPZL3, ZMYND12, RPS10-NUDT3, HCN4, CBX3P2, MAP3K20, LRFN4, NTRK2, DDX39B, TRIM62, SLC46A2, CRACR2B, ZC3H12C, PRRG3, ARHGEF11, HSD52, CCDC186, KIF26B, ZNRF2P2,
CDON, EOLA1, TYW1B, MAPRE2, RAB43, PRORSD1P, LOC200726, ARHGEF12, BROX, NCAN, HIBCH, MIR4479, CHD3, LOC100507462, EEF1A2, SNORD60, PPP1R13L, ZCCHC2, LAP3, USP34, FLJ13224, CTDNEP1, KIAA0513, HMSD, HECW2,
UPP1, RPL23AP7, SPTBN1, SPRED1, NSD1, HERPUD1, MED12L, ZNF570, COX20, CFAP144, SIRT4, MAP3K6, P2RX5, TMEM221, CENPO, CRYZ, PANK4, ASXL3, MARCHF8, PIM3, GPN1, DCAF13, CA12, CENPBD1P, ITGA8,
RUBCN, DRC1, NICOL1, GTF2A1, H1-10-AS1, LINC02913, PNPLA4, SLC12A5, TOP2B, PRR5, KCND2, BTD, USF2, GLUL, U2AF2, ADRA1B, KCTD12, HTT, ZXDA, IL1RAPL2, MMP25, USP25, LTBP1, EED, MIR371A,
NMRK2, TMEM250, FADS6, TARBP1, PILRB, SUGT1P3, PRSS12, VMA22, B4GALNT4, SLC6A6, HCN1, KCTD20, CXCL14, AVL9, MPPED1, SDK1, RNF40, THEM4, SGK3, C1RL, NF1, CNTN5, MIR1292, MED24, LOC100288846,
LRP3, SYCE2, PPDPF, SNORD55, SPMIP4, LOC100499177, ADRA2A, ITGB5, FBH1, WNT7A, MIR611, LINC01138, PHKA2, TRIM7, LOC648809, RAVER2, MARCHF9, CTDSPL2, SELENBP1, TMEM167B, MIR210, SNORD54, SNORA14B, NBPF1, ZMYND10,
IGF2BP3, FAM222A, BMPR2, OCEL1, MFSD2B, LOC284648, HMBS, TMEM98, RIT1, ZNF75D, MARK2P9, NKD2, MIR1469, ITPRIPL2, CXCL3, THY1, NPL, RPS26, ANKRD11, MIR191, C11orf91, SLC2A13, TEDC1, NRM, NHLRC1,
SFI1, G6PD, RARRES1, TAC1, SLCO4C1, KIF1B, LOC100134368, GLIDR, CDH2, RTL6, LOC100507050, PPM1L, PPP2R3C, TXLNA, MAP3K10, RGS6, ACTR6, FAM86FP, CORO1A, LOC440700, RIBC1, LOC100506649, FMNL1, ZNF322, KMT5B,
GPRC5A, EIF2S3, SIX6, SET, NADK, NR2F1-AS1, MIXL1, POU2AF3, LOC439994, RNF103-CHMP3, NPAS3, MB21D2, LOC100289509, GIPR, TBX20, ZNF688, TIMM17B, RIN3, SLC71A1, SERF2-C15ORF63, NELFA, UBN1, HIPK3, LOC100129387, LOC100616668,
CLCF1, MOGAT1, UBE2I, IRX6, NCAPD2, DACT2, LAMTOR5, TRMT10A, ZDHHC14, KCNMB4, MAP4, PTF1A, BIRC3, COQ3, LINC01465, MAP7, LOC100630918, IHH, RITA1, TRAFD1, UBN2, ACTC1, PLPPR4, SPEN-AS1, RSPH3,
ABHD6, CHRDL1, SYNE2, TNK2, NUAK1, KIAA0040, APOC1P1, ACVR2B, PLEKHG2, NTS, GTF2H2C_2, LOC100507421, DNAJC13, FABP5P3, PIP4K2B, KCTD11, RNASEK-C17orf49, UBR3, RASL10B, CIART, MZT2B, GPR107, IMMT, MIR4710, DUSP19,
NUBP1, CENPS, DYRK1A, DSTN, MROH8, LAD1, SKIDA1, LMX1B, NFATC2, YWHAQ, RNF167, CCDC28A, KCNA5, PTS, LOC100289178, RAB25, TAF6, NR2F6, MON1B, JOSD1, POC1B-GALNT4, GCLM, CEP250, OAS3, LOC728743,
PDE7A, FAM110D, RAB42, ZNHIT1, FOXC2, RNASEK, P2RX5-TAX1BP3, DGKK, GARS1, CFAP161, KLHDC1, PLEKHA2, ZNF518A, MAF, ULK1, FOCAD, THBD, ENOX1, NAGLU, RANBP9, BRSK1, LOC400891, MATN3, ZNF431, ERG,
PPP1R35, ACP7, DIS3L2, PTGER3, TMEM117, TNRC6B, HAS2, CLVS2, NCR3LG1, WASHC2A, TLK2, TMCC3, TICAM1, BRWD3, VDAC2, FAM117B, GPR161, MIR760, H2BC15, NPM2, ARL6, LOC100294362, GAP43, XKR4, PNMT,
DPP3, BCL11B, EPB41L4A, ADAMTS12, GSTP1, SLC39A8, LOC100287944, LY6H, TNRC6A, TSHR, MMP23B, C20orf96, CDCA2, PPP2CB, PCGF1, LOC440173, MRC2, IDI1, NFE2L2, TMEM8B, EDF1, PHF21A, ARHGEF17, TMEM216, PFN4,
SRP54, NEK6, TMEM144, CPEB1, EVC, PHF14, PSCA, PATJ, PGF, HMX2, SUV39H1, RFX4, PFKFB4, SLITRK3, HELT, MGAT1, FBXO39, LHFPL3, MIRLET7I, HR, RPRD1A, IL1RAPL1, SP9, ZFAND3, DRAM1,
TRAPPC2B, CDK11A, SPART-AS1, CACHD1, SPATA24, GSTM4, ARMCX5-GPRASP2, PNRC2, CLSTN1, MIR302C, SNORA78, CDC14B, PLEKHG6, LOC646762, CGGBP1, EN1, ABCG2, H2BC26, ESX1, SLC39A10, FLJ30679, LOC100507217, MIR3124, TCEA1, ST8SIA5,
KLF13, MCRS1, MIR148A, AKAP12, GJB7, PIEZO1, CRY1, ZNF510, CRISPLD2, VWA1, MIR4638, TPRN, MPP2, HMGN1, TMEM253, NDUFA11, FAAH, AHCY, NUDT5, STIM1, KLC4, ESPL1, CPNE5, ZKSCAN5, PLSCR3,
THBS2, PCDH20, ZNF787, SP1, LOC100506033, GPATCH1, RAB21, ITGAV, SNORA50C, TTYH2, BOC, LOC389332, POM121, MIR4726, SMCHD1, GARIN5A, SNORD68, PLIN5, IFT70B, FOXN4, AMDHD2, ANKK1, TMEM240, SMURF2, GJA4,
RAB27B, UFC1, RHEB, SLC4A1AP, MIS12, C1orf54, ZDHHC21, POC1A, NRROS, RPUSD2, GALNT16, AKAP13, ZNF547, CRAMP1, CDKL3, HUNK, MOGS, ELFN2, HIPK1, CHSY1, FAM111A, LOC100505622, ZFP64, KLC2, PHLDA3,
ULBP1, SEMA3C, ADAMTS9-AS2, ADCY8, PCDHGC4, ATP10D, NAT16, FLRT2, ALDH16A1, RALGAPA1, H4C9, DNAAF19, TBC1D9B, QKI, ADAM23, SH3BGR, SMCR8, EXO1, CHST6, FAM171A1, ADAM12, FOXRED2, SCCPDH, CPE, BCL2L12,
MIR4492, APBB3, BSG, HEXIM1, TRAF3IP2, TVP23A, CXXC4, CHAMP1, PIR, PKIG, CENPM, SMO, FHIP1A, ELL3, JHY, CNOT6L, SLC26A8, TMEM201, GABRQ, ZNF581, MFSD1, SNTB1, CDH23, DSC3, SAMD14,
ENDOG, CERT1, UNC80, CORO7, PAF1, THAP1, DPF2, ZYG11A, ARSK, HEXD, EFS, SNORD58A, LACC1, CDYL2, MMS22L, SVIL, IRX4, FAM174B, VGLL3, NOTCH2NLA, CTDP1, MYO3A, MAN2A1, TM6SF2, GRIN3B,
CNKSR2, FAM50B, CHRNA5, HOATZ, RABL2A, CCDC77, CAMSAP1, CLPB, MOB2, ZNF286B, ME1, UBE2E2, ING1, SLC71A3P, SFRP4, GSTO2, NOL8, KIF12, EXOSC8, PMS1, PRR35, NRN1, COL8A1, DNAH10, GPR19,
CDK5R1, DNAH11, TRUB2, FAM120A2P, INTS15, LRP12, EDA2R, STK11, HECTD4, RPP40, USP18, PDCD10, UTP3, SIDT2, EDIL3, HSPA1L, LOC388588, OLFML3, CXCL1, GATAD2A, ADRA1D, CDIP1, EVA1C, LGR4, COXFA4L3,
B9D2, LOC400752
